microRNA set: regulation of ATF6-mediated unfolded protein response
Species: Homo sapiens
Database: miEAA, miRPathDB GO Biological process mature

microRNAs (1):
hsa-miR-199a-5p
